# PMC4154870-ppat.1004351.s009.xlsx-A - Primary HEK screen-Unnamed 2 EPHA3

Organism: Homo sapiens
Source: Enrichr library Rummagene kinases
Set type: gene sets mined from supplementary tables of open-access papers
Resource: https://rummagene.com/

Genes (420):
UBE2K MALT1 KCNJ3 PHF14 SMARCAL1 UBR5 SLC4A1 LPL LAMB3 ATP13A4 ACADVL OAS2 OR1A1 UBE2N CCL4L2 OSM CHRNB3 PRB3 OR12D1 JUP FNTB CILK1 OGFR ANGPTL4 F9
CHMP1B PRH2 CYP4F2 PLA2G3 CD27 NID2 TGM5 TAB2 ZIC2 GCNT2 GFUS MAX SLC9D1 ACADSB SIAH1 PROCA1 GATA1 LAMC1 PLCE1 GALK2 PAQR6 STX11 RPL13 PSAP SLCO1B1
TBXA2R CIP2A FIBCD1 CDK13 ABCB6 KIF7 CDK16 CRAT FANCD2 CASP7 ADGRG5 OR12D2 ESYT1 MAPKAP1 USP51 ASB15 RELB TMIGD3 TFEB LOXL4 ANAPC1 KCNC4 OR1E1 PTGS1 DTX3
TBCE TGFB1 EEF1A2 MBTPS2 SPINK1 BAP1 REN L1CAM METTL5 CSF2RB EXT2 CHRNE TRPM2 CSE1L DDR2 XIAP CENPB CDKL3 BTNL2 EXT1 LRCH4 PRB4 GEMIN5 FBXL12 PPP1R2B
SCN11A OLFML2B CHUK GPR52 SERPINB11 PRSS3P2 CD79A LYVE1 FBH1 STAMBPL1 POLL LGR6 ARSA TSPO ADAM11 STX1B PDE6A TNFRSF19 EZH1 GCLM CRABP2 NMT1 GAN F2 ARHGAP32
CCL4L1 IL38 DHRS2 ITPKA CAMK2G PSEN2 IRS2 CALR DDI2 SLC1A1 GIPC1 SHBG TMPRSS2 NXNL1 CYP4F12 ADRA1A ARID1A KIF1C HNF1B PDE4C NUP62 NPR3 LRP2 GPR50 PRKCQ
NPHS1 PLPPR2 PROK1 GUSB AK5 MRGPRX3 PTPN18 BMP5 CYP46A1 PKMYT1 RORC NPHP1 TRIB2 PRSS3 DAPK2 RPS6KB1 MSH3 RELA RXFP4 SEC62 MTOR GRIA1 KMT2C EPHA1 PIP4K2A
SLCO1B7 HAS1 PTPN11 CASP4 BMPR2 AJAP1 HMGCS2 RDX PRB2 SLCO1B3 TAP1 UBE2NL KIFC2 HECW2 CPM PPARGC1A KCNK12 CTSO ALS2CL ITPR2 NLRP1 CDH20 SUMO2 NTRK1 STYX
BCCIP DHODH CAPN2 FES PLCB2 NOD1 PDE5A KCNH6 PHKA1 ITGB3 PVR CASP8 SLC7A1 RPS6KA3 MPG TTK PRSS2 MAP3K11 YARS1 MMP24 PCDHA9 CCND3 DOK4 CUBN PDE2A
KLK6 TLK1 IL17RA RAMP3 OR2W1 GRK2 RXFP1 BRMS1 FKBP9 HERPUD1 CLCN6 CHURC1-FNTB NRG1 EPB41 ALK IL1RN GPRASP1 PIK3C2B SMC1A TREML1 LHX3 RNF111 NME5 ACR CAPG
SIRPB1 PACSIN2 BECN1 PDE4D OPRK1 CD3G CAPN3 BPIFB2 ANAPC10 CYP4F11 GLI1 HCN2 OR1E3 KCNQ3 BIRC8 SCN3B CHEK1 PTPN3 PPP1R2P1 KLK8 TEK LNX1 PPP1R2 CYP26C1 HAVCR2
ADAM28 MYO3A NPPB HADHA RAD54L SLC22A17 TREML2 ITPR3 OTX1 RAB6B CACNB1 DOP1A IKBKB SPP1 LRP1 CDH1 RIPK2 RNF31 PTAFR DOCK2 DEFA5 EFNB3 NPFF AIP LRP3
P2RY1 CRY1 SERPINE1 NR2F6 KIF22 GNAO1 SMC3 MRC2 ADCY5 GPR173 PFKFB2 ABCB7 PLTP SBF1 SMC2 TESMIN TDRD3 OPRL1 HDAC11 FBXO36 RUNX2 ADCYAP1R1 PLCD3 ABCA9 PRSS1
SLC24A1 EIF6 MYH9 USP20 COL3A1 JAK3 GRM2 RASEF EPHB6 TIMD4 SETDB1 NEDD8 KCND2 OMG WDR3 EGF HDAC9 NCOR2 ERCC1 RAC2 DSP OAS1 IFNK CRLF2 CD36
CKB USP31 CLEC4D LIF SSH1 GRIN2A DPP4 HTR3B AP3S1 PATE1 GSTP1 MBD3 CYP51A1 LGALS1 DNM1 TRIM37 CASP5 GABRE GPR17 TLR1 PKP1 TK2 HTRA4 GRK6 PRH1
GPS2 GFRA4 GRID2 PSMC3IP RBL2 TNFSF8 NAGA TRIB1 ADORA1 CTSK CCN4 SNAI1 TKT KIF5B INHBC HCRT GUCY2F SIRPG GANAB OR1A2 DHCR24 HPRT1 PRB1 MRGPRX2 CCN2
CCL4 CD226 KCNA7 DTX4 NFKB1 COX7A2L HPGD GALE G6PD MLH3 CDC25B SPINT1 ADGRL4 EGLN2 HUWE1 ITGAD GALR2 EPHB3 ARAF MAGI1

Study: PMC4154870
